Gene list: PMC3702285-cddis2013211x6.pdf-225-GSK3A GSK3A
Species: Homo sapiens
Database: Enrichr library Rummagene kinases
Study: PMC3702285
Set type: gene sets mined from supplementary tables of open-access papers
Resource: https://rummagene.com/

Genes (40):
RBMX2, RPP21, MRPS28, RPS17, SAE1, NUP205, ASL, CDK20, EIF4A1, TMEM86B, SRSF9, NME1, MRPL52, CARS2, RELT, MRPL2, IAPP, ERF, CPNE3, ABCB6, GTF2IRD1, EIPR1, ZC3H4, CCDC120, APOL6,
ANAPC1, MRPS15, RPL30, SERBP1, RPL22, MAX, TERT, USP7, RAB1C, RAB1B, SURF2, ATRAID, MME, GNL3L, RPL4
